# establishment of mitochondrion localization by microtubule attachment (GO:0034640)

Organism: Mus musculus
Source: miEAA, GO Annotations indirect mature

microRNAs (1):
- mmu-miR-758-3p
